Organism: Caenorhabditis elegans
Source: Gene Ontology annotations
Aspect: molecular function
Evidence codes: IEA electronic annotation

Genes annotated directly (1):
- tkt-1: enables, IEA

Further genes annotated to more specific terms (2):
- T26C12.1 (2-hydroxyacyl-CoA lyase 2)
- tald-1

GO term: transketolase or transaldolase activity
Catalysis of the transfer of an aldehyde or ketonic group from one compound (donor) to another (acceptor).
Identifier: GO:0016744
Synonyms: transferase activity, transferring aldehyde or ketonic groups
Parent terms: is a transferase activity
Child terms with annotated genes: acetolactate synthase activity (1); transaldolase activity (1); transketolase activity (1)
